Organism: Homo sapiens
Source: Harmonizome dataset DisGeNET Gene-Disease Associations
Set type: disease
Association: gene-disease associations curated from genetic association studies
Measurement: genetic association by data aggregation from genome-wide association and other genetic association studies

Genes (41):
APOA1, APOA4, APOE, ATF7IP, BDNF, CACNA1C, CLOCK, CREB1, CRHR1, CRTC1, DRD2, FKBP5, GATA3, GSK3B, HSPA1A, HSPA1B, HSPA1L, HTR1A, HTR1B, HTR2A, HTR2C, IL10, KYAT3, MAOA, MIXL1,
NOS1, PDLIM5, PPARGC1A, PRL, S100A10, S100B, SLC6A4, TARDBP, TAT, TNF, TPH1, TRIT1, TSPO, VEGFA, WASF1, XBP1

Gene set: Major Depression, Single Episode
Link: https://www.disgenet.org/browser/0/1/0/C0024517
